Organism: Homo sapiens
Source: Harmonizome dataset DGIdb Drug Targets 2026
Set type: drug
Association: protein-drug associations by data aggregation and curation
Measurement: association by data aggregation

Genes (9):
ADRB3, ADRA2B, ADRA1B, ADRA1D, ADRA2A, ADRA2C, ADRB1, ADRA1A, ADRB2

Gene set: EPHEDRINE HYDROCHLORIDE
Link: https://dgidb.org/results?searchType=drug&searchTerms=EPHEDRINE HYDROCHLORIDE
